Organism: Mus musculus
Source: RegNetwork

Targets (112):
Aaas, Brix1, Ccar1, Cdc40, Cdc5l, Clp1, Cpsf1, Cpsf2, Cpsf3, Cpsf7, Cstf2, Cstf3, Ddx20, Dhx38, Dhx9, Dkc1, Eftud2, Exosc3, Fbl, Gar1, Gemin4, Gemin6, Gtf2f1, Gtf2f2, Hnrnpa0,
Hnrnpa2b1, Hnrnpf, Hnrnpu, Hnrnpul1, Ilf2, Lsm2, Lsm3, Lsm7, Magoh, Naa38, Ncbp1, Ncbp2, Nhp2, Nip7, Nop58, Nup107, Nup133, Nup153, Nup160, Nup188, Nup205, Nup210, Nup214, Nup37, Nup42,
Nup43, Nup54, Nup58, Nup85, Nup88, Orc6, Pcbp1, Pcbp2, Pcna, Phax, Polr2b, Polr2d, Polr2e, Polr2f, Polr2g, Polr2h, Polr2i, Polr2j, Polr2k, Polr2l, Pom121, Prmt5, Prpf4, Prpf6, Prpf8,
Rae1, Ranbp2, Rbm5, Rpa3, Seh1l, Sf3a1, Sf3a3, Sf3b1, Sf3b2, Sf3b3, Sf3b4, Sf3b5, Sf3b6, Sip1, Smc1a, Smn1, Snrnp200, Snrnp40, Snrnp70, Snrpa1, Snrpb, Snrpc, Snrpd3, Snrpf, Snrpg,
Snrpn, Snupn, Srsf1, Srsf11, Srsf6, Srsf9, Sugp1, Tgs1, U2af1, U2af2, Upf3b, Wdr77

Regulator: Snrpd1 (small nuclear ribonucleoprotein D1)
